microRNA set: circadian rhythm (GO:0007623)
Species: Rattus norvegicus
Database: miEAA, GO Annotations indirect mature

microRNAs (24):
rno-let-7d-5p rno-miR-1-3p rno-miR-103-3p rno-miR-107-3p rno-miR-10b-5p rno-miR-124-3p rno-miR-134-5p rno-miR-138-5p rno-miR-140-5p rno-miR-141-3p rno-miR-181a-5p rno-miR-187-3p rno-miR-19b-3p rno-miR-200a-3p rno-miR-206-3p rno-miR-30a-5p rno-miR-30b-5p rno-miR-30c-5p rno-miR-320-3p rno-miR-338-3p rno-miR-34a-5p rno-miR-376b-5p rno-miR-93-5p rno-miR-9a-5p
